CD34+ granulocytic progenitor cell, Bone marrow
Homo sapiens, CellMarker 2.0

Papers: Hematopoietic differentiation is characterized by a transient peak of entropy at a single-cell level. BMC biology 2022 (PMID 35260165)
Tissue: Bone marrow
Condition: normal

Marker genes (3):
- ELANE (elastase, neutrophil expressed): experiment (PMID 35260165)
- PRSS57 (serine protease 57): experiment (PMID 35260165)
- PRTN3 (proteinase 3): experiment (PMID 35260165)
